FYPO:0010052
Schizosaccharomyces pombe, PomBase single-locus phenotype annotations

Identifier: FYPO:0010052

Genes whose perturbation gives this phenotype (4):
- nts1 (protein Nts1): nts1delta (deletion, Chromatin immunoprecipitation experiment) PMID:40520116
- sgo2 (shugoshin Sgo2): sgo2delta (deletion, Chromatin immunoprecipitation experiment) PMID:40520116
- set2 (histone lysine H3-K36 methyltransferase Set2): set2delta (deletion, Chromatin immunoprecipitation experiment) PMID:40520116
- bub1 (protein kinase Bub1): bub1delta (deletion, Chromatin immunoprecipitation experiment) PMID:40520116
